# body wall muscle relaxation defective

Organism: Caenorhabditis elegans
Source: WormBase phenotype annotations

Animals fail to relax their body wall muscles to the same extent as muscles in control animals.

Genes whose perturbation gives this phenotype (2):
- unc-47 (Vesicular GABA transporter): (allele) WBPaper00032190
- snb-1 (Synaptobrevin-1): (allele) WBPaper00032190

Identifier: WBPhenotype:0001802
Parent terms: is a body behavior variant
